Organism: Schizosaccharomyces pombe
Source: Gene Ontology annotations
Aspect: molecular function
Evidence codes: IBA biological aspect of ancestor

Genes annotated directly (1):
- cld1 (cardiolipin-specific phospholipase Cld1): enables, IBA

Further genes annotated to more specific terms (3):
- ale1 (MBOAT family O-acyltransferase)
- slc1 (1-acylglycerol-3-phosphate O-acyltransferase Slc1)
- vps66 (acyltransferase)

GO term: lysophosphatidic acid acyltransferase activity
Catalysis of the transfer of acyl groups from an acyl-CoA to lysophosphatidic acid to form phosphatidic acid.
Identifier: GO:0042171
Synonyms: LPAAT activity
Parent terms: is a lysophospholipid acyltransferase activity
Child terms with annotated genes: 1-acylglycerol-3-phosphate O-acyltransferase activity (3)
